Ras signaling in the CD4+ TCR pathway
Rattus norvegicus, NCI-Nature Pathway Interaction Database, Enrichment Map gene sets

Note: members projected from human orthologs

Genes (14):
- Braf (B-Raf proto-oncogene, serine/threonine kinase)
- Prkca (protein kinase C, alpha)
- Hras (HRas proto-oncogene, GTPase)
- Mapk1 (mitogen activated protein kinase 1)
- Nras (NRAS proto-oncogene, GTPase)
- Raf1 (Raf-1 proto-oncogene, serine/threonine kinase)
- Ptpn7 (protein tyrosine phosphatase, non-receptor type 7)
- Kras (KRAS proto-oncogene, GTPase)
- Mapk3 (mitogen activated protein kinase 3)
- Map2k1 (mitogen activated protein kinase kinase 1)
- Fos (Fos proto-oncogene, AP-1 transcription factor subunit)
- Elk1 (ETS transcription factor ELK1)
- Prkcb (protein kinase C, beta)
- Map3k8 (mitogen-activated protein kinase kinase kinase 8)
